mir-6967
Mus musculus, miEAA, miRBase Family precursor

microRNAs (2):
mmu-mir-6967-2, mmu-mir-6967-1
